Organism: Danio rerio
Source: FishEnrichr library Phenotype GeneRIF Predicted zscore
Set type: genes predicted for the term from their co-expression with genes already linked to it

Genes (59):
bhlhe22 calb2b camk1gb cdc14aa cdh6 cep290 chrna6 crb1 crb2a crhb ebf3a elovl4b fezf2 foxo4 gatd3l gja10b gjd2b gnb1a gnb5b grifin guca1ab.1 guca1c hif1ab hipk2 hmx1
hs3st3l ildr1b inaa inab ip6k2a lrp2a mef2aa mlc1 myo6b ndrg1b nlk2 nme2a nrl nyx opn1lw1 opn1lw2 opn1sw2 opn4.1 pax6a pax6b prnpa rbp3 reep6 rho rhol
sema6d six3b six6b six7 slc17a7a smad7 thrb unc119a1 vsx1

Gene list: ON-bipolar cell
